Organism: Homo sapiens
Source: Harmonizome dataset GeneRIF Biological Term Annotations
Set type: biological term
Association: gene-biological term associations from literature-supported statements describing functions of genes
Measurement: association by literature curation

Genes (407):
HTT, C9, KLRF1, PRKCZ, STX11, ACER2, WRN, CD1C, GZMK, ULBP1, MMP15, ERBB2, G6PD, SLAMF7, IL6, CD47, PTMA, ABCC1, SOD1, TOP2B, PLK1, KCNN4, TGFBI, ID1, HSPA4,
KLRK1, KIR2DL3, CAV2, IKBKB, HMBOX1, RALBP1, SCARB1, TPMT, HFE, HMOX1, SLC39A8, NCAM1, SLC22A2, TNFRSF10B, STAT3, NECTIN2, TLR3, KIR2DL4, STK4, SMAD3, TMSB4Y, PSMA1, WAS, TNFRSF10D, PIK3R1,
LILRB2, HSPA1A, BAX, CD33, PTPN6, SIRT1, VAV1, RELA, JAK2, MIR449A, SH2D1A, MT3, MICA, ERCC1, CRYAA, HLA-G, CD19, TLR4, SERPINB9, SFTPC, APP, RNF19A, ABCG2, HSF1, FERMT3,
MSH6, TNFSF14, KIR3DL1, LILRB1, KLRC2, RALA, SIGLEC7, CD55, IL1B, ARL8B, TAP1, PVR, SIRT4, TNFSF15, MME, CLEC2D, TERT, TARDBP, KIR2DS4, IL22, VIP, IGFBP3, LILRB4, CD86, MTOR,
HIF1A, NCR3, GZMB, CRKL, RND3, FASLG, DRD1, GBF1, ATF3, ITGB2, SNCAIP, SH2D1B, LEP, CFL1, PPID, RNASE1, RPSA, TRIP10, NLRP3, DIABLO, KLRC1, HLA-E, CCL19, IDO1, PHB1,
IL18, TGFB1, STK11, SMARCA4, IL2RA, HLA-B, KMT2E, TNFSF12, DUSP6, STXBP2, CD48, NCR3LG1, AURKA, ORAI1, UBE2M, CHEK1, HRAS, EIF4E, AS3MT, CXCL13, NFKBIA, CFLAR, PRDX1, SRC, MICB,
ITGAL, CLDN4, RXRA, KIF7, SUMO1, FOXM1, CUBN, RHOF, LAMTOR5, BRAF, CD244, VEGFA, TFR2, CYP2A13, PRF1, TYROBP, PDCD1, KIR2DL1, IL12B, SOD2, LONP1, CD96, MAPK1, SLC22A3, CAV1,
SLC2A1, SMARCA2, EXO1, GZMA, TAC1, IL21, SLC22A1, LGALS9, HMGA2, NOX4, TOLLIP, RBP3, PTPN11, PRDX2, BCL2L11, IL15RA, HMGB1, PTEN, SLAMF6, ERCC2, CASP8, BST2, ANTXR2, INPP5D, MAPK8,
DGUOK, ACBD3, GJB1, IKBKG, SLC28A2, HSP90B1, NT5C1A, POU2F1, CD4, BAD, MIR27A, PRKAB1, KLRD1, PARP1, RAET1E, GZMH, CTNNB1, TIGIT, VSNL1, CD46, ICAM1, TNFSF10, SIGLEC9, CXCL8, CTSW,
PRNP, PIK3CA, DNASE1L3, EXOSC5, CXCR1, RB1, LAMP1, LGALS1, BCL2, HSPA9, SOCS3, B2M, AKT1, MT2A, HAVCR2, DBF4, BIK, GLRX, CD69, PSEN1, NOTCH1, DEFA5, TXN, PML, ADIPOQ,
PIK3CG, DNM2, IFNB1, TNFRSF10C, IL2, BRCA1, CDC20, VPS35, ABCB1, RAB11A, CTSE, BIRC5, CASP1, GSTM1, COL4A1, LYST, MGAT5, SNCA, DDIT3, WT1, IL12A, TBX21, NAPRT, DCK, PGK1,
DOCK8, REPS1, MKNK1, KEAP1, ZNF521, CALB2, RIPK1, BNIP2, ENDOG, LRP2, ULBP3, CRP, KLRB1, CADM1, ATM, SOCS1, NAMPT, CYP2E1, CCN1, PRND, PTOV1, CD59, MUC1, MSH2, HTRA3,
IHH, CD37, MDM2, TTR, CYP3A4, BAG6, APOE, CYCS, CLDN14, IAPP, TALDO1, GTSE1, NCR1, PDGFB, NCR2, CBL, KRAS, MIP, CRYAB, RRM2, B3GAT1, RARA, DYNLL1, RALB, KLRG1,
CCND1, CANX, SLC28A1, IFITM1, IFNG, CD1D, RUNX3, MSH3, CASP3, SET, DUSP1, MAPT, TNF, IFNA1, IGHG1, DEFB103B, TP53, CFH, CDKN1A, PTP4A3, MYOC, NFKB1, FCGR1A, TRPV4, HTR2C,
KIR2DL2, COL4A2, SOD3, CD226, PNLIPRP2, PTGS2, HTRA1, MAPK3, RHOG, AGER, MIF, MDK, ATXN3, MS4A1, SRPK1, CCL2, GAPDH, EGFR, S100A11, TRPC1, GADD45B, ALDH3A1, MGAT3, NFE2L2, TNFSF18,
CCL21, NQO1, AQP4, TNFRSF10A, JAKMIP1, UPP1, SSB, IL13RA2, EEF1A1, IL15, MIR21, CRTAM, ATP7A, DCPS, CASP9, SELENOP, NEWENTRY, ENO1, KDR, PYCARD, ZYX, FUT4, FCGR3A, SERPINB1, DDB2,
CYP1A2, CLDN8, CD38, XIAP, POLK, SLC7A5, CASP2

Gene list: cytotoxicity
